# thin cerebellar granule layer

Organism: Rattus norvegicus
Source: Rat Genome Database, Mammalian Phenotype annotations

reduced thickness of the innermost cortical layer of the cerebellum that contains granule cells

Genes whose perturbation gives this phenotype (1):
- Pclo (piccolo (presynaptic cytomatrix protein)): PMID:31074746

Identifier: MP:0006099
Synonyms: decreased cerebellar granule layer width; thin IGL; thin internal granule layer
Parent terms: is a abnormal cerebellar granule layer morphology
